Organism: Homo sapiens
Source: Harmonizome dataset CCLE Cell Line Gene CNV Profiles
Set type: cell line
Association: gene-cell line associations by copy number variation of gene across cell lines
Measurement: copy number variation by microarray

High copy number (371):
GLT8D2 MIR873 PFN4 FKBP1B SF3B6 TP53I3 FAM228B WDCP MFSD2B UBXN2A ATAD2B FAR2 ERGIC2 TMTC1 RPL18A SNORA68 SLC5A5 CCDC124 LINC01242 IPO8 C12orf71 MED21 TM7SF3 FGFR1OP2 INTS13
STK38L OVCH1 B3GNT3 INSL3 JAK3 RHD LINC00941 CAPRIN2 ITPR2 LSM14A POLR2I TBCB COX7A1 CAPNS1 ZNF565 ZNF146 LMNTD1 DDX11-AS1 TSPAN11 DDX11 BHLHE41 SSPN LRFN3 CLIP3 ALKBH6
SDHAF1 SYNE4 NPHS1 KIRREL2 TYROBP APLP1 HCST NFKBID CCDC91 PRODH2 ARHGAP33 HSPB6 LIN37 PROSER3 U2AF1L4 IGFLR1 PSENEN CEBPA-DT CEBPG KCTD15 PEPD CHST8 MIR4302 LOC100134317 FFAR3
LINC00665 THAP8 ZFP14 LGALS9 FAAP24 FAM187B HAMP USF2 MIR5196 FFAR1 CD22 MAG RASSF8-AS1 RASSF8 DMKN KRTDAP GAPDHS SBSN LOC100506469 TMEM147 UPK1A ZBTB32 UPK1A-AS1 COX6B1 ETV2
RBM42 HAUS5 KMT2B FFAR2 LOC100128682 WTIP SCGB1B2P ZNF302 UBA2 CEBPA SLC7A10 LRP3 MIR4522 WSB1 MIR3616 PPY2P ZNF696 GLI4 ZFP41 TOP1MT RPL23A TLCD1 RAB34 SNORD42B SNORD4A
SNORD42A SNORD4B PROCA1 TDRD12 NUDT19 ANKRD27 SLC7A9 RGS9BP LOC400684 ZNF507 PDCD5 PYY2 NLK MIR451A MIR144 MIR4732 MIR451B DHRS13 FLOT2 ERAL1 WDR62 KSR1 TBC1D3P5 FXYD5 FXYD1
LGI4 FXYD7 FXYD3 RHPN2 HPN-AS1 SCN1B GRAMD1A ZNF792 HPN GPATCH1 CEP89 LSR FAM222B ATP4A GPIHBP1 LY6E LY6S-AS1 PDCD2L SCGB2B2 GPI GARRE1 SCGB2B3P WDR88 KRT18P55 TRAF4
NEK8 LINC03103 SDF2 SUPT6H TMEM97 IFT20 LINC00662 VTN MIR4723 SEBOX VMA12 DPY19L3 SEZ6 PHF12 SARM1 LYRM9 NOS2 JRK LYPD2 SLURP1 THEM6 ARC GML CYP11B1 PSCA
LOC100288181 LY6K ADGRB1 CYP11B2 LY6E-DT MYO18A PIPOX ZNF181 ZNF599 LINC00051 MIR4472-1 TSNARE1 ALDOC RSKR SPAG5-AS1 SPAG5 SLC13A2 BLTP2 TNFAIP1 POLDIP2 SLC46A1 LOC400685 ZNF30 LINC00904 LY6H
MIR181B2 MIR181A2 MIR181A2HG ZNF536 FOXN1 UNC119 PIGS TSHZ3 BCAT1 IRAG2 LINC02909 NR6A1 ETFRF1 DNAI7 LOC100131496 KRAS KLHL42 SNORD12B SNORD12 ZFAS1 SNORD12C DDX27 ZNFX1 STAU1 UBE2V1
PEDS1-UBE2V1 PEDS1 CSE1L LINC00494 EYA2 MANSC4 MRPS35 REP15 TSLIG3C RASGRP4 PTHLH TRERNA1 MDFIC SPATA2 ZMYND8 RNF114 NCOA3 ADNP DPM1 KCNG1 MOCS3 PTGIS BCAS4 KCNB1 SPRED3
GGN PSMD8 RYR1 FAM228A SLC9A8 ZNF567 PREX1 MIR645 LOC728752 ZNF260 RIPOR3 CEBPB SNAI1 BMAL2 PPFIBP1 C19orf33 CATSPERG KCNK6 YIF1B DPF1 PPP1R14A SPINT2 ZNF566 PARD6B B4GALT5
ARFGEF2 ZNF382 SULF2 ZNF461 DKK3 PTPN1 SIPA1L3 LOC644189 ZFP82 LINC01270 URI1 ATP9A SMCO2 SALL4 ZNF529 CCNE1 USP47 MICAL2 PARVA NFATC2 MIR3194 ZFP64 DTX2P1-UPK3BP1-PMS2P11 LYNX1 LY6D
DDX11L10 PMS2P9 MIR4756 SUMO1P1 PFDN4 ZNF740 ELK2AP ESPL1 PYCR3 TIGD5 GSDMD SLC61A1 MYG1 PFDN5 CSAD ITGB7 ZC3H3 CYP24A1 ZNF217 GFUS ZNF623 MAFA NAPRT RHPN1-AS1 RHPN1
EEF1D MROH6 RARG AAAS PUF60 NRBP2 MIR937 SCRIB UQCRFS1 SP7 MIR4664 SACK1H IQANK1 EPPK1 HSF1 SCX BOP1 DGAT1 CATSPERQ SCRT1 C19orf12

Low copy number (482):
ATF7IP, SFXN4, ELF5, CA10, PIGN, PRDX3, DENND10, MIR4681, TYMP, PDXDC1, ATG3, FDFT1, CCZ1, THAP10, LARP6, TPD52L1, LRRC49, IGF2BP3, MIR4505, RRP12, MYOF, CHD7, FAM227A, CBY1, JOSD1,
TOMM22, SLC35D1, PRMT7, MARCHF8, VRK1, ADK, UACA, GTPBP1, C18orf61, PTGER3, CRIM1, GRK5, LIPE, CNFN, TMEM145, NPSR1-AS1, CIC, PRR19, PAFAH1B3, MEGF8, TEKT2, LOC100505716, EIF2B4, SNX17, GTF3C2-AS1,
KRTCAP3, PPM1G, DNAJC5G, TRIM54, UCN, GCKR, MPV17, SLC30A3, NRBP1, ZNF513, IFT172, FTH1P3, GTF3C2, FNDC4, EMILIN1, KHK, SLC5A6, PRR30, PREB, OST4, CGREF1, TCF23, ABHD1, SPATA31H1, CIB4,
CIMIP2C, ATRAID, PRKAR1A, SNORD104, SNORA50C, CENPA, MRPL33, CCDC121, GPN1, MAPRE3, TMEM214, AGBL5, SUPT7L, SLC4A1AP, WIPI1, MIR635, CD200, PRR29, ICAM2, PLB1, KCNH6, ACE, PSMC5, FTSJ3, TCAM1P,
GH1, SMARCD2, APOH, FOSL2, AMZ2, GRM5, CACNG5, MILR1, POLG2, DDX5, MIR5047, MIR3064, PLEKHM1P1, ARHGAP27P1, MIR4524B, MIR4524A, ABCA9, ABCA8, ABCA10, SOX2, DCAF7, TACO1, MAP3K3, STRADA, LOC729683,
LIMD2, SELENOI, SLC35F6, HADHB, KCNK3, CYB561, CSHL1, SCN4A, CD79B, GNA13, AMZ2P1, PECAM1, LRRC37A3, RGS9, MIR634, CACNG1, MRC2, MARCHF10, ABCA5, CEP95, SLC25A19, ABCA6, MIR3186, CCDC47, GGA3,
MRPS7, LOC100287042, MIF4GD, HADHA, GAREM2, DPYSL5, ADGRF3, UGT2B15, PSMD12, MIR4740, MIDEAS, TBX2, LINC02875, METTL2A, SLC16A6, SNORA38B, NOL11, C17orf58, TBX4, NACA2, KPNA2, CACNG4, ERN1, TLK2, AXIN2,
MAP2K6, TSEN54, CASKIN2, TMEM94, MIR3678, LLGL2, MIR636, SRSF2, JMJD6, METTL23, NUP85, SUMO2, ST6GALNAC1, ST6GALNAC2, CHCT1, FAAP100, DRC1, ZNF512, OTOF, PTRHD1, CENPO, TBC1D3P2, EFCAB3, APPBP2, DDX42,
TMEM105, LINC00482, NT5C, ARMC7, BAHCC1, HELZ, BPTF, MIR4263, WWOX, SMURF2, FDXR, CDR2L, HID1, GRIN2C, OTOP2, USH1G, KCTD2, LOC440461, NHERF1, CD300LF, MIR3615, NAT9, TANC2, DHX40, PRPSAP1,
RHBDF2, UBALD2, SNORD1C, SNORD1A, SNORD1B, SNHG16, FSCN2, ACTG1, SPHK1, AANAT, MIR4737, HEATR6, SCARNA20, CHMP6, FBF1, JPT1, SLC16A5, BAIAP2-DT, ARSG, EIF4A3, CBX4, CCDC40, ATP5PD, MRPL58, OTOP3,
FADS6, SLC38A12, GRB2, RAB37, MIR4739, ENPP7, SMIM5, RECQL5, FOXJ1, USP32, MXRA7, PRCD, CYGB, SYNGR2, TK1, AFMID, IL40, RAB10, SOCS3, TMEM235, BIRC5, KIF3C, UBE2O, RNFT1, TUBD1,
CA4, MED13, WFDC21P, LOC653653, ERLN, MIR1301, RPS6KB1, TRIM47, PPM1D, TRIM65, MRPL38, ZACN, EVPL, CDK3, GALR2, TENM4, EXOC7, SGSH, GAA, CARD14, CBX8, ENGASE, INTS2, NDUFAF8, TEPSIN,
FLJ45079, KDM4B, MIR3065, MIR657, MIR338, MIR1250, CCDC137, OXLD1, PDE6G, TSPAN10, NPLOC4, RNF157-AS1, RNF157, H3-3B, SOX2-OT, MIR4729, TMC6, TMC8, TNRC6C, TBC1D3P1-DHX40P1, DTNB, SAP30BP, GDPD1, POMC, NCOA1,
DNAJC27, UNC13D, ACOX1, TEN1, TEN1-CDK3, LINC00674, CD300A, GPRC5C, MIR4730, ENDOV, SLC26A11, CBX2, SNHG20, SCARNA16, KCNJ2-AS1, CEP131, ADCY3, ARL16, MIR4738, UNK, PVALEF, QRICH2, CLSTN2, ASXL2, MFSD11,
SMG8, WBP2, LGALS3BP, CANT1, C1QTNF1-AS1, C1QTNF1, CD300LB, SRP68, NPTX1, LOC100294362, MTVR2, MIR569, MIR3614, SLC2A2, USP9X, BTBD17, GPR142, CSH2, KCNJ2, KCNJ16, TIMP2, CEP295NL, BRIP1, DNAI2, EIF5A2,
MYO15B, LOC100507351, GALK1, EYA1, YPEL2, MIR301A, PRR11, DNMT3A, COIL, SOX9, EFR3B, PPP1R27, P4HB, MCRIP1, GCGR, SLC25A10, MRPL12, HGS, DGKE, TRIM25, NOG, KIF19, SCPEP1, GH2, TEX2,
FAM20A, USP36, PGS1, SLC38A10, MGC16275, RPL38, ITGB4, MIR454, SKA2, RNF126P1, CDCA7L, AKAP1, GAP43, ALYREF, ARHGDIA, ANAPC11, CD300LD-AS1, CD300LD, C17orf67, GNG7, SSTR2, CEP112, FLJ13224, SINHCAF, MIR876,
DENND5B-AS1, MTMR4, SEPTIN4, CIMAP1B, COG1, VCF1, PPM1E, MAFG, SIRT7, PYCR1, MAFG-AS1, NPB, PCYT2, MYADML2, DMBT1, MIR3180-4, TTYH2, ETFBKMT, MIR4316, CUEDC1, CPSF4L, MTNAP1, RAD51C, LINC00511, ANKFN1,
CSH1, NOTUM, RRN3, OR4D1, MSX2P1, MIR4736, MIR142, RNF213, MIR21, GPR158, CD300E, DNAJC27-AS1, STRA13, ASPSCR1, VEZF1, SRSF1, DYNLL2, DENND5B, OR4D2, TSPOAP1-AS1, SUPT4H1, MRPS23, CDC42EP4, TRIM37, TEX14,
LOC400620, GPS1, DUS1L, DCXR, RAC3, LRRC45, FASN

Gene list: MKN1
A immortal human stomach-derived cell line cell that has the characteristics: Potentially differentiatable to both direction of adenomatous and squamous epithelial cells. (Cell Line Ontology, CLO_0050804)
